Organism: Mus musculus
Source: miEAA, miRWalk GO mature

microRNAs (6):
mmu-miR-149-5p, mmu-miR-324-3p, mmu-miR-24-3p, mmu-miR-7b-5p, mmu-miR-541-5p, mmu-miR-9-5p

microRNA set: GO0030948 negative regulation of vascular endothelial growth factor receptor signaling pathway
